Organism: Homo sapiens
Source: miEAA, GO Annotations indirect mature

microRNAs (2):
hsa-miR-27a-3p hsa-miR-27b-3p

microRNA set: calcium-dependent protein kinase activity (GO:0010857)
